fructose 1,6-bisphosphate metabolic process (GO:0030388)
Homo sapiens, miEAA, GO Annotations indirect mature

microRNAs (299):
hsa-let-7b-5p, hsa-miR-103a-2-5p, hsa-miR-106a-5p, hsa-miR-106b-5p, hsa-miR-1179, hsa-miR-1199-5p, hsa-miR-122-3p, hsa-miR-122-5p, hsa-miR-1225-3p, hsa-miR-1226-3p, hsa-miR-1227-3p, hsa-miR-1233-5p, hsa-miR-1234-3p, hsa-miR-124-3p, hsa-miR-1244, hsa-miR-1247-3p, hsa-miR-1250-3p, hsa-miR-1251-5p, hsa-miR-125a-3p, hsa-miR-125a-5p, hsa-miR-125b-5p, hsa-miR-1260b, hsa-miR-1262, hsa-miR-1273h-5p, hsa-miR-128-3p,
hsa-miR-1281, hsa-miR-1285-5p, hsa-miR-129-1-3p, hsa-miR-129-2-3p, hsa-miR-1301-3p, hsa-miR-1304-3p, hsa-miR-1306-5p, hsa-miR-133a-3p, hsa-miR-142-5p, hsa-miR-1470, hsa-miR-149-3p, hsa-miR-149-5p, hsa-miR-150-5p, hsa-miR-151a-5p, hsa-miR-151b, hsa-miR-153-5p, hsa-miR-17-5p, hsa-miR-186-3p, hsa-miR-188-5p, hsa-miR-18a-3p, hsa-miR-1914-3p, hsa-miR-1915-3p, hsa-miR-193a-3p, hsa-miR-193b-3p, hsa-miR-193b-5p,
hsa-miR-196b-3p, hsa-miR-196b-5p, hsa-miR-197-3p, hsa-miR-1976, hsa-miR-200a-5p, hsa-miR-200b-5p, hsa-miR-202-5p, hsa-miR-204-5p, hsa-miR-20a-5p, hsa-miR-20b-5p, hsa-miR-211-5p, hsa-miR-2116-3p, hsa-miR-219b-3p, hsa-miR-2276-5p, hsa-miR-2277-3p, hsa-miR-23b-3p, hsa-miR-24-3p, hsa-miR-26b-5p, hsa-miR-27a-3p, hsa-miR-27b-3p, hsa-miR-302a-3p, hsa-miR-302b-3p, hsa-miR-302c-3p, hsa-miR-302d-3p, hsa-miR-302e,
hsa-miR-302f, hsa-miR-30b-3p, hsa-miR-3134, hsa-miR-3145-5p, hsa-miR-3157-5p, hsa-miR-3163, hsa-miR-3184-5p, hsa-miR-3190-5p, hsa-miR-320a-3p, hsa-miR-324-3p, hsa-miR-324-5p, hsa-miR-330-5p, hsa-miR-331-3p, hsa-miR-335-5p, hsa-miR-34a-5p, hsa-miR-3609, hsa-miR-3612, hsa-miR-3614-5p, hsa-miR-3615, hsa-miR-3622a-3p, hsa-miR-3622b-3p, hsa-miR-3622b-5p, hsa-miR-3663-5p, hsa-miR-3667-3p, hsa-miR-3689a-3p,
hsa-miR-3689b-3p, hsa-miR-3689c, hsa-miR-3689d, hsa-miR-372-3p, hsa-miR-373-3p, hsa-miR-374c-3p, hsa-miR-377-5p, hsa-miR-378a-3p, hsa-miR-378a-5p, hsa-miR-3925-3p, hsa-miR-3926, hsa-miR-3929, hsa-miR-3934-5p, hsa-miR-423-3p, hsa-miR-423-5p, hsa-miR-4252, hsa-miR-4279, hsa-miR-4281, hsa-miR-4283, hsa-miR-4284, hsa-miR-4290, hsa-miR-4318, hsa-miR-4319, hsa-miR-433-3p, hsa-miR-4443,
hsa-miR-4468, hsa-miR-4476, hsa-miR-4478, hsa-miR-4481, hsa-miR-4485-5p, hsa-miR-4524a-3p, hsa-miR-4534, hsa-miR-4536-3p, hsa-miR-454-5p, hsa-miR-455-3p, hsa-miR-4639-3p, hsa-miR-4642, hsa-miR-4668-3p, hsa-miR-4684-5p, hsa-miR-4687-5p, hsa-miR-4691-3p, hsa-miR-4693-5p, hsa-miR-4695-5p, hsa-miR-4698, hsa-miR-4701-3p, hsa-miR-4703-3p, hsa-miR-4714-3p, hsa-miR-4722-3p, hsa-miR-4726-3p, hsa-miR-4727-5p,
hsa-miR-4728-3p, hsa-miR-4728-5p, hsa-miR-4738-3p, hsa-miR-4740-3p, hsa-miR-4745-5p, hsa-miR-4772-3p, hsa-miR-4787-5p, hsa-miR-4796-3p, hsa-miR-4797-5p, hsa-miR-483-3p, hsa-miR-484, hsa-miR-493-3p, hsa-miR-498-5p, hsa-miR-5001-3p, hsa-miR-5007-5p, hsa-miR-5009-5p, hsa-miR-505-5p, hsa-miR-508-5p, hsa-miR-5089-5p, hsa-miR-510-3p, hsa-miR-512-3p, hsa-miR-513a-5p, hsa-miR-515-5p, hsa-miR-517-5p, hsa-miR-5193,
hsa-miR-5194, hsa-miR-5197-5p, hsa-miR-519d-3p, hsa-miR-519e-5p, hsa-miR-520a-3p, hsa-miR-520b-3p, hsa-miR-520c-3p, hsa-miR-520d-3p, hsa-miR-520d-5p, hsa-miR-520e-3p, hsa-miR-524-5p, hsa-miR-526b-3p, hsa-miR-542-3p, hsa-miR-544a, hsa-miR-548ah-5p, hsa-miR-548s, hsa-miR-552-3p, hsa-miR-554, hsa-miR-5571-5p, hsa-miR-5590-3p, hsa-miR-5682, hsa-miR-5690, hsa-miR-585-5p, hsa-miR-595, hsa-miR-605-5p,
hsa-miR-6069, hsa-miR-6082, hsa-miR-6085, hsa-miR-6086, hsa-miR-6131, hsa-miR-6134, hsa-miR-615-3p, hsa-miR-6165, hsa-miR-619-5p, hsa-miR-622, hsa-miR-627-3p, hsa-miR-629-3p, hsa-miR-640, hsa-miR-642a-5p, hsa-miR-645, hsa-miR-6499-3p, hsa-miR-650, hsa-miR-6500-3p, hsa-miR-6506-5p, hsa-miR-6515-3p, hsa-miR-6516-5p, hsa-miR-653-5p, hsa-miR-661, hsa-miR-665, hsa-miR-668-5p,
hsa-miR-6720-3p, hsa-miR-6727-3p, hsa-miR-6728-3p, hsa-miR-6734-3p, hsa-miR-6734-5p, hsa-miR-6736-5p, hsa-miR-6738-3p, hsa-miR-6738-5p, hsa-miR-6747-3p, hsa-miR-6749-3p, hsa-miR-6751-3p, hsa-miR-676-5p, hsa-miR-6764-5p, hsa-miR-6776-5p, hsa-miR-6777-3p, hsa-miR-6778-5p, hsa-miR-6779-3p, hsa-miR-6779-5p, hsa-miR-6780a-5p, hsa-miR-6785-5p, hsa-miR-6790-3p, hsa-miR-6791-3p, hsa-miR-6793-3p, hsa-miR-6794-3p, hsa-miR-6799-5p,
hsa-miR-6801-3p, hsa-miR-6805-5p, hsa-miR-6807-5p, hsa-miR-6810-3p, hsa-miR-6812-3p, hsa-miR-6813-5p, hsa-miR-6821-3p, hsa-miR-6829-3p, hsa-miR-6832-3p, hsa-miR-6836-3p, hsa-miR-6840-3p, hsa-miR-6843-3p, hsa-miR-6845-3p, hsa-miR-6848-3p, hsa-miR-6850-3p, hsa-miR-6851-5p, hsa-miR-6861-5p, hsa-miR-6866-3p, hsa-miR-6869-5p, hsa-miR-6870-3p, hsa-miR-6871-3p, hsa-miR-6876-5p, hsa-miR-6880-5p, hsa-miR-6881-3p, hsa-miR-6883-3p,
hsa-miR-6883-5p, hsa-miR-6890-3p, hsa-miR-6892-3p, hsa-miR-7106-3p, hsa-miR-7106-5p, hsa-miR-7107-5p, hsa-miR-7110-3p, hsa-miR-7114-5p, hsa-miR-764, hsa-miR-766-3p, hsa-miR-7847-3p, hsa-miR-7977, hsa-miR-8058, hsa-miR-8063, hsa-miR-8075, hsa-miR-8082, hsa-miR-873-5p, hsa-miR-877-3p, hsa-miR-892a, hsa-miR-92a-3p, hsa-miR-92b-3p, hsa-miR-93-5p, hsa-miR-935, hsa-miR-942-5p
